IL2R
Caenorhabditis elegans, Alliance of Genome Resources curated wild-type expression

Inner labial neuron

Identifier: WBbt:0004539
Parent terms: is a IL2 neuron; is a head neuron; part of IL sensillum right; part of anterior ganglion (post)

Genes expressed here (72):
- tcl-2 (T-cell defective protein 2): (Nematoda Life Stage, in situ reporter) PMID:12679102
- srr-7 (Gustatory receptor): (Nematoda Life Stage, in situ reporter) PMID:29293491
- srab-12 (Serpentine Receptor, class AB (class A-like)): (Nematoda Life Stage, in situ reporter) PMID:15618405
- srh-71 (Serpentine Receptor, class H): (Nematoda Life Stage, in situ reporter) PMID:29293491
- ceh-74 (Homeobox domain-containing protein): (L4 larva Ce, in situ reporter) PMID:32814896
- odr-2 (Homolog of Odr-2 (Two);Protein quiver;Protein sleepless): (Nematoda Life Stage, in situ reporter) PMID:11139503
- daf-38 (G-protein coupled receptor daf-38): (Nematoda Life Stage, in situ reporter) PMID:22665789
- ttll-11 (Tubulin polyglutamylase ttll-11): (Nematoda Life Stage, in situ reporter) PMID:29129530
- osm-6 (Intraflagellar transport protein 52 C-terminal domain-containing protein): (Nematoda Life Stage, in situ reporter) PMID:9475731
- unc-86 (Transcription factor unc-86): (Nematoda Life Stage, immunohistochemistry) PMID:2257628; (L4 larva Ce, expression assay) PMID:32814896; 1 more
- pnc-1 (nicotinamidase): (Nematoda Life Stage, in situ reporter) PMID:24753121
- ceh-44 (Homeobox protein cut-like ceh-44): (L4 larva Ce, expression assay) PMID:32814896
- unc-39 (Homeobox protein unc-39): (Nematoda Life Stage, in situ reporter) PMID:33378642; (L4 larva Ce, in situ reporter) PMID:32814896
- lag-2 (Protein lag-2): (Nematoda Life Stage, in situ reporter) PMID:18599512
- daf-19 (RFX-like transcription factor daf-19): (Nematoda Life Stage, in situ reporter) PMID:20923979
- ceh-82 (Homeobox domain-containing protein): (L4 larva Ce, in situ reporter) PMID:32814896
- che-2 (WD_REPEATS_REGION domain-containing protein): (Nematoda Life Stage, in situ reporter) PMID:10518500
- cfi-1 (AT-rich interactive domain-containing protein cfi-1): (Nematoda Life Stage, immunohistochemistry) PMID:11959845
- npr-1 (Neuropeptide receptor npr-1): (Nematoda Life Stage, in situ reporter) PMID:12410311
- lin-41 (Protein lin-41): (Nematoda Life Stage, expression assay) PMID:35622497
- unc-5 (Netrin receptor unc-5): (Nematoda Life Stage, in situ reporter) PMID:10631179
- top-1 (DNA topoisomerase 1): (Nematoda Life Stage, in situ reporter) PMID:22452997
- lys-1 (Lysozyme-like protein 1): (Nematoda Life Stage, in situ reporter) PMID:12176330
- ceh-21 (Homeobox protein ceh-21): (L4 larva Ce, in situ reporter) PMID:32814896
- clhm-1 (Calcium homeostasis modulator protein): (Nematoda Life Stage, in situ reporter) PMID:23884934
- nphp-2 (ANK_REP_REGION domain-containing protein): (Nematoda Life Stage, in situ reporter) PMID:22393243
- ceh-100 (Homeobox domain-containing protein): (L4 larva Ce, expression assay) PMID:32814896
- ceh-58 (Homeobox domain-containing protein): (L4 larva Ce, expression assay) PMID:32814896
- npr-10 (G-protein coupled receptors family 1 profile domain-containing protein): (Nematoda Life Stage, in situ reporter) PMID:34465863
- sox-2 (HMG box domain-containing protein;Transcription factor sox-2): (Nematoda Life Stage, in situ reporter) PMID:26341465; (Nematoda Life Stage, RNA in situ) PMID:26153233
- cil-7 (CILiary localization): (Nematoda Life Stage, in situ reporter) PMID:26041936
- unc-103 (Cyclic nucleotide-binding domain-containing protein;Potassium voltage-gated channel unc-103): (Nematoda Life Stage, in situ reporter) PMID:16399684
- unc-9 (Innexin;Innexin unc-9): (Nematoda Life Stage, in situ reporter) PMID:19621339
- dma-1 (LRRCT domain-containing protein): (dauer larva Ce, in situ reporter) PMID:32997655
- nas-13 (Zinc metalloproteinase nas-13): (Nematoda Life Stage, in situ reporter) PMID:20109220
- ceh-30 (Homeobox protein ceh-30): (L4 larva Ce, in situ reporter) PMID:32814896
- ncr-1 (NPC intracellular cholesterol transporter 1 homolog 1): (Nematoda Life Stage, in situ reporter) PMID:15509773
- tba-6 (Tubulin alpha chain): (Nematoda Life Stage, in situ reporter) PMID:20421600
- efn-2 (Ephrin RBD domain-containing protein): (Nematoda Life Stage, in situ reporter) PMID:23979582
- mapk-15 (Mitogen-activated protein kinase 15): (Nematoda Life Stage, in situ reporter) PMID:28745435
- cho-1 (High-affinity choline transporter 1): (Nematoda Life Stage, in situ reporter) PMID:24353061; (Nematoda Life Stage, in situ reporter) PMID:26705699
- dyf-3 (Clusterin-associated protein 1 homolog): (Nematoda Life Stage, in situ reporter) PMID:15713455
- ccpp-1 (Cytosolic carboxypeptidase 1): (Nematoda Life Stage, in situ reporter) PMID:21982591
- des-2 (Acetylcholine receptor DES-2-like protein;Acetylcholine receptor subunit alpha-type des-2): (Nematoda Life Stage, in situ reporter) PMID:9860996
- srg-5 (Serpentine receptor class gamma-5): (Nematoda Life Stage, in situ reporter) PMID:29293491
- inx-18 (Innexin): (Nematoda Life Stage, in situ reporter) PMID:19621339
- enpp-1 (Ectonucleotide pyrophosphatase/phosphodiesterase C27A7.1;NUC domain-containing protein): (Nematoda Life Stage, in situ reporter) PMID:35334227
- gcy-19 (Guanylate cyclase): (Nematoda Life Stage, in situ reporter) PMID:16547101
- osm-3 (Osmotic avoidance abnormal protein 3): (Nematoda Life Stage, in situ reporter) PMID:7714894
- ceh-88 (Homeobox domain-containing protein): (L4 larva Ce, in situ reporter) PMID:32814896
- ceh-39 (Homeobox protein ceh-39): (L4 larva Ce, in situ reporter) PMID:32814896
- ace-4 (Carboxylic ester hydrolase): (Nematoda Life Stage, in situ reporter) PMID:26705699
- osm-9 (Ion transport domain-containing protein): (Nematoda Life Stage, in situ reporter) PMID:9334401
- madd-4 (Protein madd-4): (Nematoda Life Stage, in situ reporter) PMID:22014523
- klp-6 (Kinesin-like protein): (Nematoda Life Stage, in situ reporter) PMID:15753033; (Nematoda Life Stage, in situ reporter) PMID:33378642
- dop-6 (G-protein coupled receptors family 1 profile domain-containing protein): (Nematoda Life Stage, in situ reporter) PMID:27984591; (Nematoda Life Stage, in situ reporter) PMID:33378642
- lgc-38 (Gamma-aminobutyric acid receptor subunit beta): (Nematoda Life Stage, in situ reporter) PMID:27740909
- unc-17 (Vesicular acetylcholine transporter unc-17): (Nematoda Life Stage, in situ reporter) PMID:24353061; (Nematoda Life Stage, in situ reporter) PMID:26705699; 1 more
- cha-1 (Choline O-acetyltransferase): (Nematoda Life Stage, in situ reporter) PMID:24353061
- npr-5 (G-protein coupled receptors family 1 profile domain-containing protein): (Nematoda Life Stage, in situ reporter) PMID:19356718
- ceh-38 (Homeobox protein ceh-38;One cut domain family member): (L4 larva Ce, in situ reporter) PMID:32814896
- kpc-1 (Furin-like protease kpc-1): (Nematoda Life Stage, in situ reporter) PMID:23932402
- dop-3 (Dopamine receptor 3): (Nematoda Life Stage, in situ reporter) PMID:33378642
- egl-2 (Potassium voltage-gated channel protein eag): (Nematoda Life Stage, in situ reporter) PMID:10559392
- rab-28 (Ras-related protein Rab-28): (Nematoda Life Stage, in situ reporter) PMID:32101165
- ceh-41 (Homeobox domain-containing protein): (L4 larva Ce, in situ reporter) PMID:32814896
- daf-1 (Cell surface receptor daf-1): (Nematoda Life Stage, in situ reporter) PMID:10887089
- ceh-48 (One cut domain family member): (L4 larva Ce, in situ reporter) PMID:32814896
- exc-7 (RRM domain-containing protein): (newly molted young adult hermaphrodite Ce, expression assay) PMID:32550450
- daf-25 (Dauer abnormal formation protein 25): (Nematoda Life Stage, in situ reporter) PMID:21124868
- ace-3 (Carboxylic ester hydrolase): (Nematoda Life Stage, in situ reporter) PMID:26705699
- daf-37 (G-protein coupled receptor daf-37): (Nematoda Life Stage, in situ reporter) PMID:22665789
